GOS3
Homo sapiens, Harmonizome dataset CCLE Cell Line Gene Expression Profiles

disease: astrocytoma/oligodendroglioma (Cell Line Ontology, CLO_0003550)

Set type: cell line
Association: gene-cell line associations by differential expression of gene across cell lines
Measurement: gene expression by microarray

High expression (305):
GFAP, MYL2, PHKG1, PDE1C, CEND1, ARL4D, DHRSX, LAYN, NSMF, NICN1, LOC100507156, NFIX, SETD7, FBLN1, VN1R2, HTR2A, SPATA31F1, COL14A1, CHI3L1, OLFML1, FMO2, ADORA1, BOC, FAM107A, TMTC1,
METRN, LOC100271832, MC5R, SPARCL1, SPTBN5, CLU, SLC26A7, UQCRB, HPYR1, TCTN1, OTOS, FHIP1A, PCDHB9, LRRN1, SLC22A14, ECM2, SCN10A, FRMD7, C22orf42, CCDC126, MARCHF1, AKIP1, GPR161, MRPS6, PRICKLE2,
LOC730098, ITSN1, SUSD2, PCDHB10, IFT22, CCDC42, NCS1, STAMBP, TEX38, TSNAXIP1, KIRREL3-AS3, HCN2, MAPDA, PSMC2, OR12D2, PI15, FBXO32, MSRA, RHBDD2, LINC00312, OTX1, SUSD4, PAX6, SLC2A12, TIAM2,
SPMIP6, GRIN2A, COL6A1, PIPOX, PCDHB5, CRYAB, NFIB, MIR99AHG, SOX21, LINC00597, POM121L9P, CHN1, ETV2, TEX264, SLC38A3, ZBTB47, SLC27A1, TTTY10, LOC100128653, GLIS3, PEX12, PHPT1, RNF150, RIC8B, CXCL14,
RLBP1, MTSS2, G6PC2, SLC27A6, DRD3, COQ9, VIT, TRAV23DV6, DMRTB1, TCTN2, LOC285819, CRYBA1, KCNB1, DENND2B, PEAK1, LYPD4, FGFRL1, DKFZP434A062, PTPN14, GPC4, EPCIP, FGFR2, WDFY3-AS2, LOC154872, CCL19,
KLHL27, FMO1, VWF, VGLL4, DIRC3, LMCD1, GFPT2, DISP1, LOC285847, PCDHB14, DDX3Y, EPHA4, MGC24103, TENM2, DEUP1, TRIM47, PDPN, GSTM4, USP4, DEPTOR, CCDC13, ABCB8, UQCC1, KRTAP3-2, ZNF425,
TCEAL7, EHD4, SOX2, UBE2H, TREML4, COLEC12, PCDHGC3, NDUFC1, GPR173, ANGPTL1, AQP1, CRB2, NPY2R, PIRT, SAT2, IL13, FAIM2, ADCY2, CNPY4, LOC100130950, C1orf122, ALDH3A2, LOC100130705, PCDHB17P, SLC41A1,
GRHPR, PCDHGB7, GPR137, ACKR3, NUTM1, BBS1, TMEM203, COL21A1, SLC34A3, LINC00458, KRT82, PLPP1, OSCP1, DEFB118, HPD, ADAMTS10, BEST2, FNDC4, LOC100506725, BRD3OS, CMTM1, CCDC160, TSPAN12, YIPF3, FBXL16,
CYBRD1, PPARGC1A, ATP2B2, LOC100379224, TBCK, TRHR, STON1, MIR497HG, PCDHB18P, SERPINB12, GRIN1, STK33, NKX3-1, CYP4B1, MICOS10, LHFPL6, MAMDC2, POU3F3, LOC100505710, MPO, PLEKHF1, SYNDIG1, ANKRD30B, KRT75, SMPD1,
PCSK4, AAK1, MYOD1, FAM234A, IRS4, XPR1, SURF1, NR2E1, SYCP1, LOC100506014, CRTAP, ARL2BP, NPY6RP, PRDM6, RNF13, LPIN1, TTTY15, H1-6, ITIH3, CSN1S2AP, ELANE, LYNX1, BNC2, KLHL10, ACTR8,
TCTA, TREM2, UBXN4, ATP6V0E2, CELSR2, OR1I1, ENHO, PRRC2B, HMX1, ZFAND5, LOC340074, CDH5, OSBPL1A, CEP19, SRP14, FABP7, CA4, SLC47A2, MSANTD1, BMP15, TRAPPC3, IGFBP5, CALD1, NPVF, ARMC12,
KRT79, NFASC, OR10H3, ARSF, PAPSS1, PDHB, RPS20, TBX20, COPRS, KLRB1, P2RX6, ANKRD52, CASKIN1, COL27A1, IGSF5, NTRK3, NPFF, BAD, SLC5A3, CLCA3P, NCAM1, KCNJ13, MAP9, ATF7, JAKMIP2,
S100G, TRPM3, SHISA4, LOC100507201, PPP1CB

Low expression (382):
DNPH1, TRIM11, USP24, ATIC, SDE2, NUP50, NAA30, WAPL, TAF5L, EIF5, FOXK2, PDCD11, ADISSP, SLC38A1, FIGNL1, SNW1, NUP133, NTPCR, PPP4R3A, EIF3D, BUB3, HBS1L, EXOC8, LRRC40, DDX21,
BTAF1, GTPBP4, TMEM168, SLC25A24, BRD1, NOC3L, AZIN1, PRNT, LCOR, GALT, MARVELD1, RPL5, AGO2, ERO1A, SSH2, CDC40, CSNK1D, HDAC1, SLX4IP, MRPL55, PPP2R3C, CUL2, RPP30, NPM1, MTF2,
WDR20, SEC23IP, PPP4C, THUMPD2, ZBTB34, POLR3A, CIMAP1B, HPS4, SRP54, HK2, R3HCC1L, NPFFR2, CRKL, NRDC, NSUN5, WDR45B, SCT, SNHG10, UPF2, MRTO4, YEATS2, RNF19B, BAZ1A, ZBTB2, PRMT5,
PPRC1, PSMA6, RPF1, PRELID3B, TIAL1, LARP4B, ZNHIT6, RBM25, CSTF2, PTP4A1, SNRNP40, SNHG5, MTFR2, PMAIP1, VRK1, TLNRD1, MCMBP, YWHAH, TRIB3, MED23, WDR26, NDC1, PRPF38B, RANBP1, URB2,
LGALS8, NUMB, MED6, OSGEP, UCK2, CWF19L1, MRPL52, EIF3L, RTCA, KYAT3, PIR, TMX1, FCF1, EPS15, DAO, GLMN, SASS6, ACTR5, C1orf52, NF2, SLC25A17, CHORDC1, PITPNB, MIF, SNHG3,
FUBP1, SEL1L2, PARP2, PABPC4, BACH1, PTBP3, RABGGTB, DICER1, XYLB, DDX55, CCNC, RREB1, EEF1AKMT2, NRDE2, PPP1R12A, TSNAX, SUPV3L1, FBXO34, KATNA1, ZNF267, PRXL2A, TMEM185B, GPBP1L1, DCPH1, HMGA1,
DR1, RMND1, SNHG12, DGCR8, TRMT5, CEP43, MARK3, FRA10AC1, SETD3, SMNDC1, TDP1, LBR, ZNF277, YARS1, CYB5R4, NANOS1, GGA1, SNTG2, SLK, WDR75, HEATR1, RPGR, MYSM1, GUCD1, AK2,
CHUK, CCNK, AREL1, COG2, ANXA7, RTL10, GTF2B, ZDHHC6, HECW1-IT1, TOX4, EIF2S1, DNTTIP2, C10orf88, INO80E, RPL4, DNAAF2, PHF5A, IPO4, LRP5L, HMGA1P4, VPS4B, CCDC71L, CCDC6, RC3H1, P3H3,
XPO6, UBE2J1, SF3A1, STYX, EDRF1, ADSS1, RBM3, ZNF410, LIN9, TMED5, PPA1, NRBF2, THOC5, REPS1, MIEF1, RRP12, CAD, FLJ31356, CALM1, ZBED4, SLC22A1, DDX50, PITHD1, OTUD3, NXNL2,
CHRAC1, SAMD15, ARMCX5-GPRASP2, PTH, TCF20, ARK2N, RANGRF, TOMM22, SFPQ, EIF1AD, GOLGA6L2, PNP, IL2, GSK3B, GNPNAT1, SLC25A28, TRMT13, CNIH1, NUDC, SLIRP, GRIK1-AS2, TARBP1, ADK, RTCB, ZNF609,
GRPEL2, HMGXB4, PTER, NOLC1, PHF3, TMEM219, VCPKMT, SELENOI, PPIL4, NOL12, BMS1, EXO5, FAM241A, PKN2, ZNF581, ARMCX5, EIF3I, MKNK2, LRRC39, GLUD1, MMS19, MAPK8IP2, CD164, SNRPD3, SLF2,
WNK2, ALG6, VRK2, PGAP2, PRR14L, TIMM9, C1orf35, PNRC2, GSPT1, PTP4A2, MTHFD1L, TYW3, SNHG15, EIF3A, ASCC2, RBM15, RPF2, ZUP1, NCKAP5, TFEC, GATAD2A, MRPS21, RPN1, GDI2, HNRNPF,
POU5F1P3, RRP7A, NEMF, LOC100288637, ABCB10, ANKRD40CL, TTK, GEMIN2, HSCB, C6orf120, ZSCAN29, FAM204A, HSD17B8, MAP3K7, ZZZ3, SLC68A1, PDZD8, ALKBH1, YY1, GABPB1, UBR4, RCOR1, TBC1D10B, BTBD7, JMJD1C,
EXOC5, ATAD3A, MYD88, G2E3, ARID1A, TFCP2, PRPF38A, SYNCRIP, PPM1A, PHF10, CCDC117, ADPRM, ASCC3, SLC27A5, MLLT10, NSMCE4A, METTL3, NUP155, GRK2, WDHD1, VTA1, CFAP161, MIER1, CYP2R1, TSPAN15,
RNF31, SNORD104, TARS1, ZRANB1, KPNA6, PDZD9, OGFOD3, ARF6, ZFAND4, SHOC2, MARCHF5, TFB1M, ARFGEF2, HAUS4, ABRAXAS2, SLC35F2, IBTK, EIF2A, ATXN3, NET1, WDR37, NPM3, EYA3, LRR1, CYBC1,
EAPP, TRUB1, UBE3D, MRPL18, TXLNA, ELOA, ADO
